Organism: Homo sapiens
Source: Gene Ontology annotations
Aspect: cellular component
Evidence codes: IBA biological aspect of ancestor; IDA direct assay; IEA electronic annotation; IPI physical interaction; NAS non-traceable author statement

Genes annotated directly (4):
- CSNK2A1: part of, IDA PMID:15723517; IPI PMID:22506723; IBA
- CSNK2A2: part of, IBA
- CSNK2A3: part of, IBA
- CSNK2B: part of, IDA PMID:15723517; IPI PMID:22506723; NAS PMID:2666134; IEA; 1 more

GO term: protein kinase CK2 complex
A protein complex that possesses protein serine/threonine kinase activity, and contains two catalytic alpha subunits and two regulatory beta subunits. Protein kinase CK2 complexes are found in nearly every subcellular compartment, and can phosphorylate many protein substrates in addition to casein.
Identifier: GO:0005956
Synonyms: casein kinase II complex
Parent terms: is a intracellular protein-containing complex; is a serine/threonine protein kinase complex
